microRNA set: UGGT1
Species: Homo sapiens
Database: miEAA, NPInter mature

microRNAs (17):
hsa-miR-127-5p, hsa-miR-624-3p, hsa-miR-3167, hsa-miR-335-3p, hsa-miR-615-3p, hsa-miR-1297, hsa-miR-26b-3p, hsa-miR-135b-3p, hsa-miR-548k, hsa-miR-103a-2-5p, hsa-miR-3143, hsa-miR-802, hsa-miR-26a-2-3p, hsa-miR-135a-5p, hsa-miR-107, hsa-miR-3166, hsa-miR-4676-3p
